Organism: Xenopus tropicalis
Source: Gene Ontology annotations
Aspect: molecular function
Evidence codes: IBA biological aspect of ancestor; IEA electronic annotation

Genes annotated directly (4):
- dck.2: enables, IEA; IBA
- dck: enables, IEA
- tk2: enables, IBA
- dguok: enables, IEA

Further genes annotated to more specific terms (3):
aqp1, tk1, tpd52

GO term: deoxynucleoside kinase activity
Catalysis of the reaction: ATP + 2'-deoxynucleoside = ADP + 2'-deoxynucleoside 5'-phosphate.
Identifier: GO:0019136
Parent terms: is a nucleobase-containing compound kinase activity
Child terms with annotated genes: deoxyadenosine kinase activity (1); deoxycytidine kinase activity (2); deoxyguanosine kinase activity (3); thymidine kinase activity (4)
